Organism: Bos taurus
Source: Gene Ontology annotations
Aspect: biological process
Evidence codes: IEA electronic annotation; ISS sequence or structural similarity

Genes annotated directly (1):
- HRG (histidine rich glycoprotein): involved in, IEA; ISS

GO term: positive regulation of blood vessel remodeling
Any process that activates or increases the frequency, rate or extent of blood vessel remodeling.
Identifier: GO:2000504
Synonyms: positive regulation of blood vessel remodelling
Parent terms: is a positive regulation of tissue remodeling; is a regulation of blood vessel remodeling
Regulates: positively regulates blood vessel remodeling
